methotrexate transmembrane transporter activity
Sus scrofa, Gene Ontology annotations

Enables the transfer of methotrexate, 4-amino-10-methylformic acid from one side of a membrane to the other. Methotrexate is a folic acid analogue and a potent competitive inhibitor of dihydrofolate reductase.

Identifier: GO:0015350
Parent terms: is a dicarboxylic acid transmembrane transporter activity; is a xenobiotic transmembrane transporter activity
Aspect: molecular function
Evidence codes: IEA electronic annotation

Genes annotated directly (1):
- SLC46A1 (solute carrier family 46 member 1): enables, IEA
